Organism: Sus scrofa
Source: TISSUES (Jensen lab), experiments channel; confidence from 1 to 5 (part 2 of 3)
Aspect: BrendaTissueOBO

Genes annotated directly: confidence 0, Array, continued:
RIMS4, RINL, RINT1, RIPK1, RIPK2, RIPK3, RIPK4, RIPOR1, RIPOR2, RIPPLY1, RITA1, RLF, RMC1, RMDN1, RMDN3, RMP64, RNASEH1, RNF114, RNF121, RNF123, RNF135, RNF139, RNF141, RNF144B, RNF151,
RNF157, RNF167, RNF170, RNF182, RNF20, RNF222, RNF223, RNF40, RNF44, RNF5, RNF7, RNLS, ROBO4, ROM1, ROR2, RORB, RP1L1, RPA1, RPA3, RPAP1, RPAP3, RPF2, RPL10L, RPL17-C18orf32, RPL22,
RPL26L1, RPL27, RPL38, RPP25L, RPP30, RPRD1A, RPRML, RPS11, RPS15, RPS27A, RPS6KA5, RPTOR, RPUSD1, RPUSD3, RRAGC, RRAGD, RRH, RRM2, RRM2B, RRN3, RRP1B, RRP9, RRS1, RSAD1, RSAD2,
RSPH14, RSRC1, RTCA, RTF2, RTN4IP1, RTP1, RTRAF, RUFY3, RUFY4, RUMY1, RUNX1, RUSC1, RUVBL2, RWDD1, RWDD2A, RWDD3, RWDD4, RXRG, RXYLT1, S100A10, S100A14, S100A2, S100PBP, S1PR2, SACK1F,
SAE1, SAG, SAMD14, SAMD5, SAP30L, SARS2, SART3, SASH3, SAV1, SBF1, SBSN, SBSPON, SCAF1, SCAND1, SCARF2, SCIN, SCLT1, SCML2, SCML4, SCN1B, SCN2B, SCN3A, SCN4A, SCN5A, SCNM1,
SCNN1D, SCO2, SCRN1, SCRN3, SCRT1, SCUBE2, SDCCAG8, SDF2, SDF2L1, SDSL, SEC11C, SEC14L5, SEC22A, SEC23B, SEC31B, SEC61A2, SEC61G, SECISBP2, SEL1L3, SELENBP1, SELENOT, SELP, SEMA3A, SEMA3F, SEMA3G,
SEMA4C, SEMA4D, SEMA4F, SEMA4G, SEMA6A, SEMA6C, SEMA7A, SENP2, SEPHS1, SERAC1, SERINC2, SERPINA3-2, SERPINA5, SERPINB1, SERPINB5, SERPINB8, SERPIND1, SERPINE3, SERTAD1, SERTAD4, SESN2, SETD1B, SETD9, SETDB1, SETDB2,
SETX, SEZ6L, SFI1, SFMBT1, SFRP5, SFSWAP, SFT2D2, SFTA2, SFTPB, SFTPC, SFXN2, SFXN4, SFXN5, SGCZ, SGF29, SGMS2, SGPP1, SGPP2, SGSM2, SGSM3, SGTB, SH2B1, SH2D3C, SH2D6, SH2D7,
SH3BGR, SH3BGRL2, SH3BP5, SH3GL3, SH3GLB2, SH3TC2, SHARPIN, SHB, SHE, SHISA2, SHOX2, SHPRH, SHROOM3, SIGLEC5, SIK1, SIM1, SIM2, SIRAL2, SIRT5, SIRT7, SIX1, SIX2, SKA3, SKAP2, SKIC8,
SKIL, SKOR2, SLA-DMB, SLA-DOA, SLC10A2, SLC12A7, SLC12A9, SLC13A4, SLC15A1, SLC15A2, SLC16A10, SLC16A12, SLC16A13, SLC16A6, SLC16A7, SLC16A9, SLC17A5, SLC19A2, SLC1A3, SLC1A7, SLC22A15, SLC22A23, SLC24A2, SLC24A3, SLC24A4,
SLC25A12, SLC25A13, SLC25A16, SLC25A17, SLC25A21, SLC25A24, SLC25A25, SLC25A26, SLC25A32, SLC25A33, SLC25A34, SLC25A40, SLC25A47, SLC25A53, SLC26A2, SLC26A5, SLC26A6, SLC27A3, SLC28A1, SLC28A2, SLC28A3, SLC29A3, SLC29A4, SLC2A11, SLC2A13,
SLC2A5, SLC2A7, SLC33A1, SLC34A2, SLC35A2, SLC35A3, SLC35B1, SLC35B2, SLC35B3, SLC35E2, SLC35E4, SLC35F1, SLC35F2, SLC35F3, SLC35F5, SLC35F6, SLC35H1, SLC36A1, SLC37A1, SLC38A10, SLC38A6, SLC39A11, SLC39A8, SLC45A1, SLC45A2,
SLC45A3, SLC45A4, SLC46A3, SLC47A2, SLC49A3, SLC4A3, SLC52A2, SLC52A3, SLC5A2, SLC5A4, SLC5A6, SLC5A8, SLC61A1, SLC66A1, SLC66A2, SLC68A1, SLC6A14, SLC6A2, SLC6A6, SLC75A1, SLC7A1, SLC7A10, SLC7A14, SLC8A2, SLC8A3,
SLC9A2, SLC9A9, SLC9B2, SLCO1C1, SLCO2B1, SLCO5A1, SLFNL1, SLITRK5, SLITRK6, SLPI, SLTM, SLX4, SMAD2, SMAD6, SMAD7, SMARCD2, SMC1A, SMC4, SMC6, SMG5, SMG6, SMN1, SMPD1, SMPDL3A, SMS,
SMUG1, SMURF1, SMYD5, SNAP29, SNAP91, SNAPC1, SNAPC3, SNCA, SNED1, SNF8, SNRNP48, SNRPA1, SNRPC, SNRPD2, SNRPE, SNTB1, SNUPN, SNX11, SNX14, SNX18, SNX2, SNX20, SNX25, SNX31, SNX33,
SOAT1, SOCS4, SOCS6, SOCS7, SOD2, SOHLH1, SORCS3, SORD, SOST, SOWAHB, SOX11, SOX21, SOX9, SP110, SP4, SP6, SP7, SP9, SPACA4, SPART, SPATA13, SPATA17, SPATA18, SPATA20, SPATA2L,
SPATA3, SPATA6, SPCS3, SPICE1, SPINK4, SPMI, SPNS1, SPOCK1, SPOCK2, SPOP, SPPL2A, SPRY2, SPRY3, SPRY4, SPRYD4, SPSB3, SPSB4, SPTA1, SPTB, SPTLC1, SPTLC3, SRCIN1, SRD5A1, SRGAP1, SRL,
SRM, SRP54, SRP68, SRP9, SRPK2, SRPK3, SRRD, SRSF12, SRXN1, SS18L2, ssc-miR-143-3p, ssc-miR-145-5p, ssc-miR-155-3p, ssc-miR-19b, ssc-miR-2366, ssc-miR-708-5p, SSR4, SSRP1, SSTR1, SSU72, SSX2IP, ST6GALNAC4, ST6GALNAC5, ST6GALNAC6, ST8SIA2,
STAG3, STAMBP, STARD10, STARD13, STARD7, STC1, STC2, STEAP1, STEAP3, STEAP4, STIM2, STING1, STIP1, STK10, STK16, STK24, STK25, STK26, STK32A, STK32C, STK33, STK40, STMN2, STOML2, STRA8,
STRADA, STRBP, STRIP1, STRIP2, STS-2, STUB1, STX18, STX1A, STX6, STXBP1, STXBP5, STYK1, STYX, SUCLA2, SUCLG2, SUCO, SUDS3, SUGCT, SUGP2, SULF1, SULT4A1, SUN1, SUOX, SUPT3H, SUPT6H,
SUSD3, SUSD4, SUV39H1, SV2A, SVOP, SYBU, SYCE1, SYCE2, SYCP2, SYDE2, SYMPK, SYN1, SYNC, SYNDIG1L, SYNGR3, SYNJ1, SYNJ2, SYPL2, SYT1, SYT13, SYT9, SYTL5, TACC2, TACO1, TAF10,
TAF11, TAF12, TAF1A, TAF1B, TAF3, TAF4B, TAF8, TAMALIN, TANGO2, TAPBPL, TAPT1, TARBP2, TARDBP, TARS1, TAS2R9, TASOR2, TATDN3, TAX1BP3, TBATA, TBC1D12, TBC1D14, TBC1D15, TBC1D16, TBC1D17, TBC1D19,
TBC1D22A, TBC1D22B, TBC1D2B, TBC1D30, TBC1D31, TBC1D32, TBC1D8, TBCB, TBCCD1, TBCE, TBCK, TBX15, TBX19, TBX2, TBX3, TBX4, TCAP, TCEA1, TCEAL1, TCEAL4, TCF15, TCF21, TCF23, TCF7L1, TCFL5,
TCHP, TCP11L2, TCTN2, TCTN3, TDG, TDP2, TDRD1, TDRD3, TDRKH, TEC, TEDC2, TELO2, TENT5B, TERF1, TERF2IP, TESK2, TESPA1, TET3, TEX10, TEX14, TEX2, TEX44, TFAM, TFAP2A, TFCP2L1,
TFE3, TFEB, TFF2, TFIP11, TFPI, TFPT, TFR2, TFRC, TGDS, TGM3, TGS1, THAP12, THAP3, THAP4, THAP5, THAP7, THBD, THBS3, THEMIS2, THG1L, THNSL2, THOC6, THOC7, THSD1, THTPA,
THUMPD2, THUMPD3, TIAM1, TIFA, TIMM21, TIMM22, TIMM29, TIMM8B, TINF2, TIPE3, TIPRL, TJP2, TKT, TLCD1, TLDC2, TLE2, TLE3, TLK2, TLL1, TLNRD1, TLR5, TLR8, TLR9, TM4SF18, TM4SF4,
TM6SF1, TMC3, TMC5, TMCC1, TMCC2, TMCO1, TMEM102, TMEM107, TMEM108, TMEM109, TMEM114, TMEM115, TMEM116, TMEM117, TMEM120B, TMEM128, TMEM129, TMEM132B, TMEM139, TMEM140, TMEM143, TMEM145, TMEM151A, TMEM154, TMEM158,
TMEM160, TMEM168, TMEM170A, TMEM170B, TMEM176B, TMEM178A, TMEM181, TMEM183A, TMEM184C, TMEM185A, TMEM192, TMEM196, TMEM198, TMEM200A, TMEM201, TMEM203, TMEM204, TMEM209, TMEM222, TMEM229B, TMEM234, TMEM237, TMEM239, TMEM243, TMEM255B,
TMEM260, TMEM266, TMEM33, TMEM42, TMEM44, TMEM45B, TMEM51, TMEM52, TMEM54, TMEM62, TMEM65, TMEM67, TMEM74, TMEM79, TMEM86B, TMEM89, TMEM8B, TMEM98, TMLHE, TMOD2, TMPRSS6, TMTC4, TMUB2, TNFRSF17, TNFRSF1A,
TNFRSF4, TNFSF15, TNIP1, TNK2, TNN, TNNI1, TNNT2, TNPO1, TNPO2, TNS2, TOM1L1, TOMM20L, TOMM34, TOMM40, TOMM7, TOP1, TOPORS, TOR1AIP2, TOR2A, TOR4A, TOX3, TP53, TP53I13, TP53RK, TPBG,
TPM4, TRABD, TRAF2, TRAF3IP2, TRAF4, TRAF7, TRAFD1, TRAIP, TRAP1, TRAPPC11, TRAPPC12, TRAPPC13, TRAPPC14, TRAPPC2B, TRAPPC2L, TRAPPC4, TRAT1, TREM2, TREX2, TRHDE, TRIM14, TRIM15, TRIM21, TRIM24, TRIM25,
TRIM26, TRIM3, TRIM35, TRIM41, TRIM62, TRIM65, TRIM68, TRIM72, TRIP6, TRIT1, TRMT13, TRMT2B, TRMT9B, TRNAU1AP, TRPC3, TRPC4, TRPC6, TRPM3, TRPM6, TRPM8, TRPV5, TRUB2, TSC2, TSFM, TSNAX,
TSPAN13, TSPAN2, TSPAN6, TSPAN7, TSPO, TSPO2, TSR2, TSR3, TST, TSTD2, TTBK2, TTC1, TTC22, TTC24, TTC39B, TTC39C, TTC4, TTC5, TTC7A, TTC9, TTC9B, TTC9C, TTI1, TTI2, TTL,
TTLL12, TTLL4, TTPAL, TTR, TTYH2, TUBA8, TUBB2B, TUBGCP2, TUBGCP3, TUBGCP4, TUBGCP6, TUFM, TUFT1, TXLNB, TXLNG, TXNL1, TXNRD2, TYMS, U2AF1L4, UACA, UBA5, UBA7, UBASH3B, UBE2B, UBE2G2,
UBE2L6, UBE2O, UBE3A, UBLCP1, UBR3, UBTD1, UBTF, UBXN2A, UBXN8, UCP2, UCP3, UFC1, UFD1, UFM1, UGGT2, UGP2, UHRF1, UHRF2, UIMC1, UNC119, UNC13B, UNC13D, UNC45A, UNC50, UNC5D,
UNC80, UNCX, UNKL, UPB1, UPK2, UPK3BL2, UPP1, UPRT, UQCRFS1, URB2, URM1, UROD, USB1, USF2, USP1, USP10, USP11, USP13, USP2, USP21, USP28, USP35, USP36, USP37, USP38,
USP47, USP53, USP54, USP6NL, UTF1, UTP11, UTP14A, UTP18, UTP20, UTP23, UTP25, UTP3, VAMP1, VAMP2, VANGL1, VANGL2, VARS2, VAT1L, VCAM1, VCF1, VCPIP1, VDR, VEGFD, VENTX, VGLL4,
VILL, VIPAS39, VIPR1, VMA12, VPS11, VPS13A, VPS18, VPS26C, VPS33A, VPS37D, VPS41, VPS52, VPS54, VPS8, VRK1, VSIG10L, VSTM2A, VSX2, VTA1, VTCN1, VTI1B, VWA1, VWA2, VWA5A, VWC2L,
WAP, WASF3, WASHC1, WASL, WBP2, WDCP, WDHD1, WDR11, WDR12, WDR24, WDR25, WDR27, WDR3, WDR31, WDR35, WDR38, WDR45, WDR46, WDR48, WDR6, WDR62, WDR75, WDR76, WDR91, WEE2,
WFDC3, WFDC5, WFIKKN2, WHAMM, WIPF3, WIPI1, WIPI2, WNK3, WNT1, WNT2B, WNT4, WNT7A, WNT9B, WRAP53, WRAP73, WRNIP1, WWC1, WWC2, XIRP2, XKR4, XPO4, XRCC1, XRCC3, XRCC5, XRN2,
XRRA1, YBX2, YDJC, YKT6, YLPM1, ZAN, ZBTB1, ZBTB18, ZBTB2, ZBTB26, ZBTB33, ZBTB35, ZBTB37, ZBTB6, ZBTB7B, ZBTB8A, ZBTB8B, ZC2HC1A, ZC3H12B, ZC3H12C, ZC3H12D, ZC3H3, ZC3H6, ZC3HC1, ZCCHC4,
ZDHHC15, ZDHHC18, ZDHHC2, ZDHHC23, ZDHHC7, ZDHHC8, ZER1, ZFAND2A, ZFP1, ZFP30, ZFP92, ZFYVE26, ZFYVE27, ZFYVE9, ZGPAT, ZIC1, ZIC3, ZMAT1, ZMAT3, ZMAT4, ZMAT5, ZMPSTE24, ZMYM5, ZMYND10, ZNF134,
ZNF143, ZNF174, ZNF182, ZNF184, ZNF2, ZNF205, ZNF213, ZNF215, ZNF217, ZNF23, ZNF239, ZNF24, ZNF25, ZNF250, ZNF26, ZNF268, ZNF274, ZNF276, ZNF277, ZNF280B, ZNF281, ZNF287, ZNF326, ZNF335, ZNF34,
ZNF365, ZNF385A, ZNF385B, ZNF395, ZNF428, ZNF438, ZNF449, ZNF45, ZNF451, ZNF467, ZNF48, ZNF512, ZNF518B, ZNF536, ZNF541, ZNF572, ZNF576, ZNF582, ZNF606, ZNF613, ZNF629, ZNF641, ZNF648, ZNF655, ZNF662,
ZNF671, ZNF674, ZNF684, ZNF687, ZNF689, ZNF697, ZNF7, ZNF703, ZNF711, ZNF740, ZNF75D, ZNF76, ZNF770, ZNF777, ZNF787, ZNF79, ZNF792, ZNF81, ZNF831, ZNF839, ZNRF2, ZPR1, ZSWIM5, ZSWIM8, ZSWIM9,
ZW10, ZWILCH, ZZZ3

Genes annotated directly: confidence 1, Array (3867):
UBALD2, ADAM28, FAM168A, FZD5, COG4, SESN3, SGCE, RGS16, NEO1, SALL2, SOX17, PPP2R5C, CLEC7A, RPL3, RET, STIL, WHR1, WASHC4, ORMDL1, LOC100157508, ERFE, LRRK2, DMXL2, SNX30, STX7,
LCLAT1, DSPP, FXYD2, FUCA1, ADAMTS9, CLU, FILIP1, TRANK1, DOCK8, SYPL1, PIAS3, PSME4, TUB, RAB3GAP2, CHD2, ILRUN, TMOD3, PLEKHA3, VPS4B, SLC38A9, LOC100152710, GALK2, ATF2, PPARGC1A, SEC61B,
C1QTNF7, VPS37A, NARS1, F1SDC8_PIG, SMU1, ZKSCAN1, EIF4E, SPOCK3, ARFGEF3, LOC106507488, COA4, CENPI, HEBP1, CPD, CCNL2, RUBCN, PDIA6, GATAD2B, MTFR1L, MTHFSD, MST1R, TOP2A, CCDC88C, GPAA1, PUF60,
PPIA, ARNT, ECHDC2, DOCK9, UCHL3, ITGB1BP1, PITPNM2, OAS1, COG8, ABCG2A, MAN2A2, VSIG10, CHURC1, XPO6, INPP5B, SDC1, KANSL1, PIK3C2B, HDGFL3, IRS1, AGAP1, FAR1, QSOX1, NREP, NUDT21,
FCN2, OCRL, CTSO, TADA2B, RELT, RBM48, EFNA1, PRKD1, LYVE1, MICU1, XPO5, ALS2, BCAP31, CLDN1, RNPEPL1, NDUFS2, LOC100152712, EP300, CHSY1, KIAA0930, A0A5G2R6Z1_PIG, GNL3L, FEN1, HERC4, ANKRD12,
KANSL3, CDC42BPB, MAP3K2, ERGIC2, EMG1, ARPC1B, TWF2, GLB1L, DGKD, UQCR10, HEYL, ASCC1, ZBTB38, A0A5G2RBJ3_PIG, PEAR1, ANAPC4, RBM47, FOXP2, LOC102161654, RIC8B, TM2D3, LRRC3C, FZD10, RPL39, VAMP3,
SOBP, FOXQ1, HMG20A, POLR2B, ADAMTSL1, CRACD, CCHCR1, GAS2L3, CUL3, PEX19, EPB41L2, ADCY5, SMARCA4, CHEK1, COQ2, NAA25, CYB561, NOL4L, LUZP1, TMEM70, ENTPD6, MYO18B, ALKBH5, IPO9, RBPMS2,
MYBL2, LAPTM4B, DCUN1D3, ALMS1, HGSNAT, GATA6, PTPRD, SLC60A1, NDUFA12, ZBTB7A, LAMA3, GPR180, SPAG5, ZCCHC7, SLC25A1, LOC100525471, MCAM, HIRA, HTRA3, FNDC1, TNFSF12, GPR137B, OLFML2B, FGD1, AMOT,
DDAH1, INO80D, RBM7, GAREM1, ANP32A, FANK1, SGMS1, PANK4, CSF1, EPB41L1, ECE1, LIMD1, FAM120C, PKD2, DYNLT1, DNAJB11, KIF7, LOC100624329, TOR1AIP1, CNTLN, GRB2, OGDH, ATP9B, TFB1M, VIL1,
NUCB1, RANGAP1, ATP10D, SNRPG, A0A5G2RHI4_PIG, PARL, TPD52, GADD45B, GRIFIN, LRATD2, HDAC1, TXNDC11, LHB-2, TMEM39A, USP25, ISG15, ABCB7, COX5A, TMEM167B, CLDN4, TXN, OPHN1, RIN3, RERE, IL18R1,
PSKH1, OR4K2, KCNJ2, CD1D, ALG13, EBF3, ECRG4, LAMTOR4, GLI1, NEK7, TMEM135, GPRASP3, RNASE1, BSCL2, ZBTB22, FPGS, SLC71A1, NUP98, CRB2, MN1, HIVEP2, BACE2, RAC2, SCD, KIF16B,
CPSF6, TMEM131L, CLTC, ZBTB41, CP, POPDC2, KIAA2012, PDK4, ISM1, SARS1, ATP9A, ELOA, TMEM106B, CD63, RAMP2, USP8, SBNO1, LOC100512210, HP1BP3, ATP5PO, N4BP1, ETFA, IDH3G, GUCY1B1, SH3D19,
TANC2, MAP3K3, CRKL, PTBP2, RNASEH2B, UBE4B, MAGI3, AVEN, BASP1, F1RXG7_PIG, TSPAN14, ANKRD50, AUH, PANK1, NCSTN, CDC25B, EIF4E3, SLC30A8, RAB27B, EMC10, RALGDS, PDE6D, P4HA2, ADRA1B, PPHLN1,
P3H3, MARK4, TLCD3A, XPNPEP1, TWSG1, ANXA8, CYP3A22, MIR23A, NOL12, TMEM278, AP5Z1, CCL5, CRISPLD1, REST, AP2M1, ARID1A, WWOX, HPS1, ANKRD52, TTC23, ANGPTL7, ITSN1, SUPT4H1, UNC5B, TLN1,
MFAP2, CTSZ, CHORDC1, SHISA5, KLHL24, LOC100156611, ZHX1, NONO, DCAF1, DPP9, ACP2, CAMK2D, KCP, STAM, TSPAN1, TCF25, SREK1IP1, AGPS, RAB5A, VASH1, NAPG, TSC22D2, SOCS5, F1RXJ8_PIG, FGD4,
REPS1, ATP6V0D1, ABHD12, NLRP12, PLEC, PHKA2, RPP38, ARHGEF25, AGPAT3, RBCK1, PCIF1, DCTD, TCF4, CLMP, RAN, IFNA1, SCFD2, ALPK1, DUSP10, VSIR, LOC102158693, GSG1L, LOC100124654, TEX261, HELLS,
MSANTD2, FBXO8, SPG7, LOC102159861, VLDLR, LOC100519473, PCNX1, SLC13A1, PREX2, HTR7, BCAS4, ATP6V1A, GZMB, NTAQ1, IGFBP2, EN2, QRICH1, DEK, KAT14, TBC1D8B, SLC39A7, PSME1, NRF1, A0A287B5Q2_PIG, RBPJ,
SMIM15, AQP5, F1RIK6_PIG, MORF4L2, GRSF1, DCAKD, PDLIM3, GGT7, RHOQ, TMUB1, COQ4, TOR3A, SRSF5, ABRAXAS2, RGS6, ANKLE2, BCAS3, ABCB8, WFDC1, POLR3D, DPAGT1, CBX5, SUN2, SSBP4, MBD2,
SYNE4, DELE1, DUSP11, PDGFRA, PSMD1, BOD1, CBL, CD276, NAB2, CTF1, CORO6, LAMTOR3, WDR43, SCPEP1, APCDD1L, MRPL49, STOX2, FMO1, PSMA4, CUX1, CETN2, IVL, EPS15, PFAS, CDC27,
TSN, SMC3, KIZ, VMA21, PARP3, IYD, STT3B, AGA, ST6GALNAC2, EIF1AY, ATG9A, YIPF2, LOC100157955, ZNF436, PAK6, RSL1D1, GNA12, RNF38, PLCD1, ZC3HAV1, PLEKHA8, NLRC5, ITGA10, DENR, LRIG2,
NCKAP5L, SMPD3, RPRD1B, ORAI3, GBF1, LOC100153366, LMF1, RPL13A, STX12, CEACAM18, CSF2RB, YPEL1, YAP1, HM13, SORT1, CALCRL, CNOT8, COG6, TUBB4A, PRUNE1, GABBR1, CLDN10, SMARCD3, UTS2, NIPBL,
RGL2, LOC100153205, CDK16, LOC100152940, ALDH18A1, TC2N, METAP2, ARL1, INPP5A, SLC30A9, KMO, SELENON, BABAM2, NXT2, IFRD1, GRK3, TMCC3, MYSM1, TGFBRAP1, DPP7, SNX3, ZNF280C, LEPROT, ZFPM2, CYB5B,
CTIF, PAEP, HSD17B10, ELP3, MIR105-1, LOC100737265, PHF19, TM2D2, HCN3, SPRED1, DENND6A, HNRNPDL, DOK1, NGLY1, CNOT6L, ARHGAP31, ALDH9A1, ETFB, KCNIP2, RBMS1, ARHGEF17, PEA15, NEDD9, DENND1B, PELI2,
ARRB1, CNOT4, TMEM191C, DYRK1A, CCDC93, GPER1, F8A1, SCAI, STX17, PRPF6, IGF2BP2, DKC1, PODXL, COMMD1, EFCAB14, BRD4, HOPX, CBFA2T2, FAM102A, CNTN4, PMEPA1, CORO2B, SLC25A44, TMX3, TBC1D13,
TTC33, TMX4, STAU1, AGO1, GULP1, TNKS, PGAP1, PUS10, ORMDL2, PRKCE, GDAP2, TMEM41B, PRTFDC1, SP2, MAPKAPK3, TMEM248, POLR3A, LXN, CCDC97, ACKR3, CIB2, SDE2, ACTR8, SPTAN1, KCMF1,
TNRC18, PPM1A, NBEAL1, SOS1, DOCK1, PCDH15, CHD8, LRRK1, SNAI2, MIMS2, PLPP2, ECE2, ATP5MC3, LOC100514986, NIFK, SAP30BP, CMBL, ANKRD44, ARHGAP35, NUP85, ZNF706, KCNN3, SC5D, STARD3, PLEKHM1,
NAV3, RPL14, GPX4, ASB1, CNOT9, STBD1, GARRE1, EFTUD2, GART, RNF13, RBM15, ABI1, CD34, TRIO, ZC3H15, MTHFD1, C1orf21, ADAM22, AFDN, PECAM1, AEBP2, MTMR2, TBX18, BTBD19, ACO1,
ACE, ERAL1, SBDS, NUP155, DAGLA, HIP1R, ABCE1, GABARAPL2, ZMYND8, F1RW79_PIG, MCFD2, IDE, VAMP4, CHMP3, BAZ1B, CIAO2B, MIRLET7A-1, RSPO3, FKBP15, COPG2, MERTK, PHLDA1, AHI1, SYN2, WWTR1,
GRN, SCAMP3, MAP3K1, LOC100736566, HYI, ZNF462, TLN2, LOC110258855, PPP2R1B, ATP1A4, KCTD20, AUP1, ORC4, ATRAID, OR4K17, NUDCD1, DPY30, EEF1AKMT3, GOLPH3L, EPS8, ARMC1, DOC2A, TMEM68, CABLES1, CXCL16,
RPAP2, MAPK8, HOOK3, FBXL19, UNK, DCP1A, SRCAP, RAE1, HSPD1, ACE2, LOC110260678, KLHL18, SRI, RCAN2, LOC110259162, MBTPS2, FYTTD1, SRSF9, DNAJB2, CCDC127, NOL11, SYNDIG1, JMJD8, HECTD1, GNB2,
TARBP1, CD93, C18orf25, FOXN4, NNT, NHSL1, TRA2B, SYT12, WDTC1, ZDHHC16, TNRC6C, SEPTIN7, ARHGAP17, SLC19A1, ABL1, PTGES, PIGB, LOC100623255, TREM1, LRCH4, CD86, RUFY2, ZNF445, HDGF, LTBR,
LTA, AHCYL2, KLHL9, HCCS, TRIAP1, CREBZF, RUSC2, USP30, P3H1, NT5DC1, MAPKBP1, PANK2, RALB, GTF2IRD1, DACT2, SRPRB, BCL6, CWC25, ADCYAP1R1, PIEZO2, LOC100521562, CCNH, LOC100523244, SORCS2, CEP164,
SLC16A1, MAP4K4, RFX1, PARP16, EML4, CHUK, TENM3, ACKR1, BRD10, LRRIQ4, MIR326, TAB1, GGCX, STRN, ALDH2, OGFOD1, SCUBE3, ADD1, DIPK2B, GIT2, SYT11, WNK1, LRRC32, TMEM47, ELMO2,
PEX5, PPIF, AGTR1, SLC7A7, FUS, RNF217, DLC1, SGSH, LOC100154979, PALM2AKAP2, HERC1, PLEKHG2, MTR, IGBP1, IVNS1ABP, ADCY1, BCL11B, ASH1L, PPCS, RB1, RBBP7, LOC100153719, TM4SF20, CIC, TBPL1,
MIF4GD, CPSF3, ENTPD5, LOC110258131, KAT7, MIR181A-1, TENM1, LIMS1, TBXAS1, SPAG9, TNNC1, EPB41, MBTPS1, FOXJ3, AGFG1, GPCPD1, APH1A, TAFA3, HRH4, SCAMP2, ATP6V1E1, MTMR3, ENTREP1, CTDNEP1, VMP1,
FHOD3, CERS6, SRSF6, PYGB, MIR210, FURIN, CFLAR, GAP43, PPP1R15A, LRRC73, GRK5, KHDC4, ISG12(A), AGO4, AMFR, LRRC27, PPARD, CA2, ARHGAP42, PIGO, DUSP16, ADAMTSL4, JUNB, PCF11, VHL,
EPG5, ADCK5, VEZT, UBE2L3, RPS8, EIF2B1, GALNT2, ADIPOR2, SLC14A1, ENO4, ENG, NDST2, OPTN, RSPRY1, TMEM43, MEX3C, ZNF507, ZNF398, ssc-miR-455-3p, F1RNZ2_PIG, DNTTIP2, SLC9A1, GATA3, RBL2, LOC100158167,
ADGRG1, VPS13B, AFG2A, FKBP5, TINAGL1, BIN1, CACNG4, UBE2A, HELZ, C1orf74, FLNB, TTC3, TP53INP2, CCL21, ENOPH1, CSMD1, CUX2, LOC100512174, SLC4A7, FBRSL1, MIEF1, ZKSCAN8, MIR212, ARHGAP5, LARP4B,
SLC41A2, METTL9, PYGO1, ANOS1-2, LOC100524388, EXTL3, PSMC1, K7GKB8_PIG, SLC25A3, NAGK, CILK1, PELO, KCTD3, CENPM, SLC6A8, ITPR2, FCN1, RAB8B, LOC100518170, MUC4, PHTF2, GID8, UROS, DESI1, DZIP1,
TULP4, ST3GAL2, STK17A, IL17F, LOC100516511, TMED3, HERC2, MYEF2, CLDN3, HUS1, CEP85L, CASP3, NAPA, ROCK1, TBC1D9, SRSF7, SORBS3, CDAN1, CAMK1, CLASP2, TRMT10B, SPATS2L, AKAP12, NDUFB2, SLCO3A1,
CAMTA2, PGM2L1, CFAP58, LOXL1, YBX1, SRSF2, RPS6KA3, ZDHHC17, LSMEM2, RNF144A, SOCS3, STAG1, PLEKHA6, ANTKMT, ANGPTL1, PRCP, ITIH4, PPM1B, PHEX, DR1, BUD13, PLXNA1, GFUS, NEDD1, NR1I2,
RAB11A, PLAT, MEGF6, ITGA2, TMEM175, DNAJC8, MIR23B, CDK5RAP3, GPR107, GDF10, DCAF6, MMUT, GPBP1L1, NCBP1, RGS2, ABCG5, LOC100736743, SLC41A1, KRAS, UBE2D4, AMELX, FBXW5, ZBTB11, GTF2E2, AP1B1,
BNIP2, RTTN, SLC30A3, ILDR1, PHF11, TTC7B, RETREG2, FAF1, CFI, ENTPD7, ATP7A, FAM3C, ssc-miR-1249, TADA2A, NDUFS7, ANKH, LMNA, RGL1, TADA3, DDHD2, SENP3, CALHM2, FBXO30, HACD3, LOC100622590,
MTSS1, SUPT7L, TTYH3, PAX2, PDGFD, SEMA3B, ZDHHC14, FZD4, SLC25A37, SRPK1, CRBN, RHOU, USF1, RPP40, BUB3, GHRHR, C6H19orf33, PGS1, LOC100515534, DTD1, WBP11, ZC3H14, TRRAP, COPB2, SMARCAL1,
CLEC14A, EIF1B, COL12A1, GOLM2, SCFD1, GLS, BCAT1, TMEM254, EIF1AD, ITGA5, ADAM12, MRPS10, CAB39, PSMB3, IRF2, CDK20, DPY19L3, ANXA7, WAPL, TUBB1, POLR3K, SHOC2, UBXN1, TYSND1, SSH3,
RIC1, RORA, ABCB10, MAP4K3, HDDC3, NFYB, NHSL2, NCAPG2, RTN4RL1, MPHOSPH9, CDKN2B, SNX17, ATP8B2, COL2A1, MITF, KDM4C, VPS53, CRAT, LRTM2, TGFB3, ZFC3H1, SPAG1, REXO5, PLEKHM3, BACH2,
PIGT, PABPN1L, ZNF362, ATP5F1A, ANAPC2, DLST, PLEKHB2, DUSP12, GTPBP2, LIFR, GLUD1, TSPAN11, GSR, TPCN1, SPO11, DNAJC1, DCT, PARD3B, SFT2D1, SKP2, PIP5K1A, WDR59, CD99L2, MEX3A, RBM26,
TFPI2, MATN4, CHST2, RTL6, NIPSNAP3A, GIGYF1, CEBPZ, COG7, POLR3GL, RSRC2, TXNDC15, RSF1, ADH5, APOA4, SLC26A7, FAP, DPYD, FMNL2, STOM, OGA, RBMS2, SLCO2A1, SRSF10, ECH1, SKA2,
NQO2, IFI30, RABAC1, NEK9, HP, CCNT1, KCNK17, MYCBP2, SLC3A2, RAB40B, UFL1, SUZ12, KLHL42, LOC100520329, WDR19, SESN1, PIK3R5, SF3A3, ANKRD13A, CEP85, SMARCB1, PCNA, CHCHD2, LOC110258620, GPS2,
CMPK1, FBXO6, COG1, STAM2, LOC100156766, LOC100518052, UGT1A6, HCFC1R1, GPR155, ARPC1A, RUNX1T1, EIF4G1, KLF8, ESAM, PDSS2, STX2, PLCL1, NUP50, NCBP3, EFR3A, LOC110255374, TRDN, HAS1, LCAT, PUM1,
SMAD3, CTDSPL, TRIM44, CHMP4B, COX6B1, IKBIP, B3GALNT2, GNB5, STAT5A, RAB1A, UBR1, PRSS36, NANOS1, FAM13C, GALNT10, OR51E1, SULF2, MCM3AP, CPLANE1, BACH1, GLCE, FIBIN, LSG1, ASAP3, RPS19,
I3LAX9_PIG, XPOT, MAN1A2, TTC28, NTN4, CLPB, BTG3, CD3D, CLNS1A, TRIP11, TTLL3, TMEM26, CSTF1, RFLNA, LRBA, CDKL5, SH3BP5L, NMT1, C5orf24, GAB2, LACC1, LOC110259080, ERP29, MIR383, CLMN,
FAXC, ZNF207, CACUL1, ARSA, LRRC8A, TCTN1, DAG1, PARM1, C1QC, CCT7, OTUD4, IARS2, EEF1D, EIF2B5, BICC1, HSPH1, RAB9A, CDK5RAP2, SLC37A4, ZMYND11, TEK, TMX1, PNPLA2, SETD7, RTL1,
COPS4, UBE2N, ZFP64, RETSAT, ERLEC1, CNNM3, INSIG1, F1RHI4_PIG, MBD6, CYSRT1, TRIM27, MXI1, SEC61A1, AIG1, FARSB, UBE2K, MIR320, UBQLN4, JUP, FHL3, PEMT, MIER3, DCTPP1, CA11, CAP2,
DNM3, HYOU1, RUNX3, MIR505, WBP1L, WASHC5, TRAPPC6B, SZRD1, RC3H1, MED12, FRAS1, ABI2, SPRY1, DDIT3, YWHAG, SIN3A, MYNN, SNRPA, PSMC5, UCHL5, C1QB, EIF3J, RBBP5, CTSA, FCGR2B,
MIEN1, PDE4B, ABCC5, ARID5A, HCFC2, ASXL2, CEBPD, COBLL1, PTPRB, MECOM, TGFB2, C7orf25, MED15, HS1BP3, GAS6, ssc-miR-28-5p, PAN3, UBE2Z, RGS4, MIR195, B4GALT5, DLGAP4, CDK19, COL4A2, LRRC20,
NSL1, FYN, SAMD4B, MIR185, XBP1, NR1H2, FIGLA, DDX3X, CD2AP, CPEB2, NPPC, SEC23IP, NCOA5, ERI3, LZTS2, PTAR1, HACE1, CLOCK, TTLL10, SMARCA1, TMEM165, TMEM255A, NOL3, FAM53B, CARD10,
BICRAL, TIA1, UXS1, PUS1, RPS6KB1, KCNN4, RHBDF1, LOC100518301, PRKD3, ACTR3B, SIDT2, CDC42BPA, XKR6, PDGFRL, ZMIZ2, PRKCA, GNL2, TRADD, COL22A1, UBL7, ACSL1, LYST, DNMBP, P3H2, CSTB,
MTDH, ssc-miR-296-5p, PCSK6, CCDC6, ATP10A, DYRK3, SLC10A3, ADRA2A, ERC1, MIR874, ENPP2, USP4, SLC25A35, EDEM3, A0A5G2QG23_PIG, ETS2, STK17B, KLHDC10, CCDC50, TTC39A, SNX29, XPR1, STXBP6, FNBP1, ANKRD16,
CALCOCO1, HSD17B12, ESYT1, GOLGA7, GSPT1, LEMD3, TRIM33, MANEA, CDKN2A, GNG2, AMZ2, EXOSC6, TCN2, SMAP1, ARID4B, PLTP, DHX35, CCRL2, CSDC2, TGFBR3, SPRED2, TSPYL2, SYNCRIP, LDLRAP1, CCNY,
COX7A1, PDK1, RAB18, GHITM, DNAJB9, NME4, LDB3, NME6, KPNB1, ZNF516, ssc-miR-30a-5p, GNAZ, CBX3, LZIC, AOC1, A0A5G2R9S5_PIG, CH25H, AHCYL1, UMPS, RPL32, LRP12, DERL1, SMYD1, PPP1R3C, C2orf73,
CNKSR3, CAPN5, USP32, TAF1, KIAA1549, HHAT, KALRN, SNX7, SYNGAP1, MINK1, ZNF148, TRARG1, MRPL3, VKORC1L1, GTPBP1, CMIP, NCAM1, EXOSC9, CASQ2, ITGB1, IL17RD, TTC14, GFRA1, ANKRD34C, SCARA3,
TMEM41A, ATP8B1, GGA1, A1CF, BRI3BP, CYP21A1, UBR2, EDNRA, NR4A1, NUMA1, SEMA3C, SLC35E3, MIR30D, CERS2, PLAGL1, PAF1, KDM6A, ST3GAL3, ARHGAP6, DIMT1, RNF224, GORASP2, RGPD4, BCL9L, IFT43,
OLFM1, EEFSEC, LRIG3, LOC100153913, VPS13D, SIK3, TTC31, NCL, CCL19, NACC1, DNAJC3, BTRC, ARHGEF12, SLA2, ATXN1L, PXDC1, ASCC3, AKAP11, MIR935, BRPF1, MARCHF6, KIF1B, SQOR, MIR182, NR2C2,
IDH3A, PRCC, UBD, CRYBB3, ZXDC, DCTN1, SLC2A10, MRAS, BTAF1, ARHGAP36, ITGA3, PSMB1, NES, ANO10, PTPN12, BABAM1, ECI2, LRRC47, CABIN1, MIR149, ARL6IP5, PRMT2, XIAP, SERPINE2, NELFE,
DIXDC1, PHYHIPL, LOC100623999, AHNAK, HMGXB4, F1S7L1_PIG, BECN1, HS6ST1, IGSF3, KIF2A, PTPN9, ARHGEF6, INVS, ZNF618, CHMP4A, NKTR, GNPTAB, DCAF17, BPNT1, TSPAN3, TMTC3, SEC11A, CAMK1D, ZNF106, PRRG1,
PNRC1, TEAD4, ALDH3A2, BRCA1, ANXA1, FADS6, VAMP7, VASH2, RHOT1, DENND4C, ZNF423, MRRF, FBXO42, CHCHD3, NFIL3, ZNF329, AFF2, PDCL3, AOPEP, CDC7, SP1, SLC25A4, CHAD, CCT4, LGALS8,
FOLR2, FGR, PFKP, RUVBL1, GALNT1, TXNDC5, SLC38A12, NPAS2, TNFRSF11A, SRSF1, ERLIN2, RAB11FIP2, TTLL5, TBL2, TRPM7, MBTD1, LOC100152873, CSPG4, LOC100739499, PPP4R3A, KCTD5, TMEM263, SH3YL1, EXOSC10, PABPC4,
SELL, FHIP1B, LOC110258581, HNRNPA2B1, COL13A1, ssc-miR-769-3p, LGALS7, PRICKLE2, COL18A1, ACBD3, PTPN21, THAP11, CSNK2A2, AGK, CRHR1, TNXB, ZNF644, VPS35, RANBP1, PCSK1N, FYRD1, NCOA2, ZNF521, GFPT1, PPP4R3B,
SCARB1, TOP2B, UBXN4, MUC1, SERTAD3, FBXW4, DROSHA, PRKAG1, IPO11, RC3H2, SNX13, RGMA, RALBP1, HHEX, LOC100620277, CES1, DHX37, CYGB, TTBK1, GPBP1, SMO, BNC2, OXSR1, H2AZ1, RNF152,
TRIM66, SPG11, EDRF1, SRBD1, DENND1A, ATP6V1B2, MET, HDHD2, STX5, RAB15, PLEKHG5, CCNG1, NNAT, LOC100156119, PER1, CAVIN2, NKRF, STON2, CNTF, CYP2A19, ERBB4, SLC30A1, ERG, SVEP1, INPP4A,
SDC4, RIOK3, DNMT3B, ST13, GLT8D2, LOC106504189, OAF, HEATR5A, IFIT5, BHLHE41, HLF, APAF1, GNAI1, CREB1, ACLY, NTN1, SEMA3D, RELN, PCK1, CHPF, ATE1, RCC2, NDFIP1, ATF7, GASK1A,
TNPO3, BCL2L1, DNAJA2, FOXI2, CC2D2A, KCNE5, RFK, GPRC5B, CCT2, EGLN1, EMSY, TMEM184A, GALNS, MYH1, MINDY1, RCAN1, ACACA, ZNF800, LIPA, PHIP, PCNX4, SPTLC2, SRGN, TMBIM4, PDCD4,
GSTO1, TIMCC, MIR342, GOLGA1, GOSR2, RPL7, ASPNAT, SPNS2, SEPTIN2, FLT1, KLF9, PARP8, WNT5B, IPO13, CEP95, PDE1A, COL21A1, F1RXJ3_PIG, RAB23, F1SCQ0_PIG, POT1, LOC100520042, ZFAND3, LOC100515784, SNW1,
TUSC3, ABCB1, TSPYL1, ACTR1B, TFG, SLC26A1, RNF146, DENND5A, MBP, AKTIP, CGNL1, PRKAA1, PLIN1, SLC18A2, SHISA9, SRGAP2, S1PR3, XPO1, CYP2J34, TAF5L, ZBTB47, ZBTB16, TMC7, SF3B3, CRYL1,
FAM171A1, ADAMTS15, EHHADH, KANSL2, ITPK1, ABHD14A, ZBTB7C, LDAH, LOC110258642, ZNF346, OXR1, COL4A1, ALG3, PLPP4, ONECUT2, TRAF5, ZZEF1, SLC25A29, STRADB, TMEM127, JCAD, ENTPD4, ATRX, SPRED3, PRNP

Term: abdominal aorta
Abdominal part of aorta: the distal part of the descending aorta, which is the continuation of the thoracic part and gives rise to the inferior phrenic, lumbar, median sacral, superior and inferior mesenteric, middle suprarenal, renal, and testicular or ovarian arteries, and celiac trunk.
Identifier: BTO:0002976
Parent terms: part of aorta
